GO term: eye photoreceptor cell development
Species: Sus scrofa
Database: Gene Ontology annotations
Description: Development of a photoreceptor, a sensory cell in the eye that reacts to the presence of light. They usually contain a pigment that undergoes a chemical change when light is absorbed, thus stimulating a nerve.
Identifier: GO:0042462
Parent terms: is a photoreceptor cell development; part of eye photoreceptor cell differentiation
Child terms with annotated genes: retinal rod cell development (3); retinal cone cell development (2)
Aspect: biological process
Evidence codes: IBA biological aspect of ancestor; IEA electronic annotation

Genes annotated directly (3):
- DZANK1 (double zinc ribbon and ankyrin repeat domains 1): involved in, IBA
- RDH13 (retinol dehydrogenase 13): involved in, IBA
- TH (tyrosine hydroxylase): involved in, IEA

Further genes annotated to more specific terms (4):
RP1, SAMD7, NRL, CRB2
